ubiquitin-like protein ligase binding (GO:0044389)
Drosophila melanogaster, FlyEnrichr library GO Molecular Function 2018

Set type: genes annotated to a Gene Ontology molecular function

Genes (44):
Npl4, CG11700, Nedd8, CG15120, rdx, CG10283, CG11275, eff, rpr, msl-1, CG30496, CG17030, hid, pnut, Diap1, ben, E(spl)malpha-BFM, CG2126, Cul2, Ubc84D, E(spl)m6-BFM, Ubi-p63E, Ubc10, RpL40, Cul5,
pyd, p53, Tom, Ubc4, Ddrgk1, Cul4, Septin1, RpS27A, Ubi-p5E, Cul1, E(spl)m4-BFM, CG10254, CG10862, Tak1, Cul6, Ocho, Cul3, morgue, Diap2
